# positive regulation of mating-type specific transcription, DNA-templated

Organism: Candida albicans SC5314
Source: Gene Ontology annotations
Aspect: biological process
Evidence codes: IEA electronic annotation; IGI genetic interaction

Any mating-type specific process that activates or increases the rate of cellular DNA-templated transcription.

Genes annotated directly (2):
- MTLA2 (Mtla2p): acts upstream of or within, IGI with CGD:CAL0003187, CGD:CAL0006612 PMID:14622594
- MTLALPHA1: acts upstream of or within, IGI with CGD:CAL0003187, CGD:CAL0006612 PMID:14622594; IEA

Identifier: GO:0045895
Synonyms: positive regulation of mating-type specific transcription, DNA-dependent; up regulation of transcription, mating-type specific; up-regulation of transcription, mating-type specific; upregulation of transcription, mating-type specific
Parent terms: is a regulation of mating-type specific transcription, DNA-templated; is a positive regulation of DNA-templated transcription
